# Adrenal Cortical Adenoma

Organism: Homo sapiens
Source: Harmonizome dataset DisGeNET Gene-Disease Associations
Set type: disease
Association: gene-disease associations curated from genetic association studies
Measurement: genetic association by data aggregation from genome-wide association and other genetic association studies

An adrenal adenoma that is a benign tumor of the adrenal cortex. (Human Disease Ontology, DOID_0050891)

Genes (140):
CYP11B1, ABCB1, ACACA, KCTD11, ATP2B3, RPS6KB1, PMPCA, ALDH1A2, WNT4, CTNNB1, HRAS, NR3C1, NR2F1, CHGA, AGTR2, CXCR4, MCL1, COASY, DCTN6, CYP21A2, MTOR, AGTR1, PSMD9, APC, HSD11B2,
CYBA, CYP4F3, PDE8B, FN1, MC2R, SYP, AIP, ATP1A1, GCG, AVP, SDHC, TWIST1, PTTG1, CDKN1C, FSCN1, PGR, STMN1, IGF2, POMC, GNAS, TBC1D9, CYP2B6, GIP, GSTA1, ESR1,
BRAF, SCARB1, NES, ZEB2, PHYHIP, CDKN2B, RASSF1, PDE2A, PROK1, HCRT, ATM, CYB5A, PRKAR1B, CYP4B1, CYP11B2, POR, TRH, ACADVL, KRAS, MEN1, SULT2A1, PRKAR1A, FOXM1, GH1, CYP11A1,
SDHD, HSD3B2, NHERF2, ADM, S100A1, G6PD, EGFR, CCNB1, ZNRD2, NR5A1, SCN4A, C11orf65, ENC1, SDHB, TICAM2, PDE11A, CDKN2C, PCNA, CAMP, AKR1C3, ALOX15B, SLC12A9, MCM3, CACNA1S, GATA6,
S100B, PRKACA, FOXO1, CRH, REN, PRKACB, RALBP1, UTS2, INHA, TMED7, DHCR24, ACKR5, AXIN2, VIM, USP8, CYP19A1, DCUN1D1, CYP17A1, GIPR, CDKN1B, PROKR2, GEMIN2, IFI27, SCAF11, ABLIM1,
BCL2, STAR, GAPDH, SNAI1, TP53, CDKN1A, TMED7-TICAM2, AGT, SMUG1, EIF4EBP1, PER1, ESR2, BMS1, KCNE3, KCNJ5

Link: https://www.disgenet.org/browser/0/1/0/C0206667
